# ZNF513 (zinc finger protein 513)

Organism: Homo sapiens
Source: TFLink, small- and large-scale evidence

Targets (662):
ILF3, INPP4B, HNRNPLL, TCF4, GNG12, ASH2L, CARMIL1, DNAJC6, UBR5, ADAMTS9, C22orf15, NDUFC2, ZNF700, NDUFC2-KCTD14, SRRM2, STAC3, PYM1, GABARAP, NDUFB8, EIF3D, BARHL2, NEDD4, ATP1B1, MAP1B, RC3H1,
NOG, RBPMS, CABLES1, VAV2, SNX15, PTPRD, TFAP2A, PCM1, ANAPC15, IGF2BP3, CDK18, NOL4L, LILRB3, AK7, RPL11, CHD3, CALHM2, TLE5, MIER1, PHF23, SFXN2, KIAA1755, DCAF13, ATP13A1, LRRC49,
RAPGEF2, SLC25A45, CCNC, WDR26, MRPL20, CSK, ZBTB48, RUNDC1, HELB, PFKM, KCTD15, PPP1R3F, VWA7, PAX6, FGF5, VPS25, CACNB4, NCOA2, IRX5, PPP1R3B, ANP32E, WEE1, RTN4, CNOT3, C1QTNF2,
MTAP, FAM43A, KPNB1, COL13A1, PABIR3, BCOR, GBA1, KHNYN, HDAC5, RPL39, ZNF703, MSRB3, TP53TG5, RAB8A, KCNB1, PCGF2, SLC22A23, ZNF830, NRL, ATXN10, MCTP1, PRSS16, DCLK1, ZNF687, KCNMA1,
BICRA, RAB35, SNX27, PARP8, PIK3R5, SAMD4B, CUL4B, OVOL2, WIF1, TENM3, TMEM177, IL21R, PBX2, PSMA1, SRC, TBC1D9, DAXX, KRI1, ZFHX2, PUS7, GLI3, PKD2, DLX1, PRR3, GABPB2,
NUCLEOLIN, GVQW3, TERF1, WAC, ACTB, CHIC1, ANKRD17, SNRNP25, UBE2E1, KCNE2, MICALL1, TSC22D4, EXOSC8, IKZF2, ALMS1, DST, CPEB4, RBL1, MYOCD, LPP, ALG13, SENP3-EIF4A1, CNIH3, CFAP418, HNRNPU,
MAN1A2, CTBP2, GALNT6, TMEM164, TAPBP, PSME2, THSD7B, SMARCA5, CHCHD7, STC2, NAP1L1, BOC, CHST3, PLEKHA5, FBXO41, B4GALT6, HOXA5, ZNF771, IRF2, CDC42SE1, ZNF713, PTGFRN, ERG, CACNG5, FGD4,
ATP2B4, NKX6-1, FEZF1, ZNF148, CARHSP1, RPRD1B, EIF5, SRCAP, PAXBP1, NFIB, BMP7, TRIM44, ARIH2, TSLIG1, NHERF2, TRUB1, SP3, PPP1R15A, RAB4A, KIF21A, FAXDC2, RIMS1, HDDC2, TMEM132B, HDGF,
SEMA3A, CD6, NTN1, EMX2, ACVR1, MDFIC, EP300, GNL1, LHX2, RFX7, SMIM7, NREP, SETD7, ERICH6, AKT1S1, TTI1, PRCD, ARHGEF1, RBMS1, SATB2, EMC8, WLS, YAP1, TPM4, LAMTOR4,
WDR25, ABCC8, BMI1, DBNDD2, SRSF7, RNF217, MANF, ATP5MC2, UBTF, ABCB9, MCMBP, CXCL16, SLC25A32, POLD4, BBIP1, THAP10, SETD1B, TMEM38A, GATA6, CCNI, STT3B, EFHD2, BAZ2B, SH3BP5, RALA,
CCT6B, SMCHD1, NCOR2, TBC1D1, FAM13A, EIF6, KSR2, IL18R1, ATRX, SPRYD3, SEC24B, ZDHHC14, RAB6B, BBX, PLA2G6, BCO2, RPS25, GALNT7, PDZD7, FGFR4, ATPAF1, SFSWAP, STMN3, TRIP6, WWTR1,
SNCA, PTGES3L, PRDM16, TIMM44, ANKHD1, MARF1, HUNK, SLC4A8, FRMD4B, P2RX5, TRPC1, AGAP3, PURA, TYMS, MIR9-1HG, FAM193B, HOXB2, SEMA4D, DDX41, FTSJ3, GTF3C6, ZNF860, CLIC4, C1QL4, ZNF625,
PPP1R18, STOML1, AMMECR1, CARF, KMT5B, JPH1, DIPK2A, CREBRF, NCDN, FGGY, URI1, RAI1, SRPK2, TXNIP, TEX38, PIPOX, ME1, CBLN3, XPC, ARID3A, NEO1, NR2C2, TTBK2, SRSF3, CDC14A,
CCDC66, BRWD1, NCAPG2, TCAP, PPM1F, MAP2K5, ACOXL, HEXIM1, LRRC8B, ZIC2, CKB, H3-3A, SEC23IP, LGI4, ECD, PDS5A, NDUFS7, SH3RF1, CACNA1D, ZNF444, FOSL2, RAP1A, USP22, GGPS1, MYL12A,
SMAP2, PIP4K2A, DKK2, TPR, SIRT1, ABI2, OSBPL10, POLI, NEXN, SAE1, ETS2, PLEKHG3, PRKCSH, ATAD2, EPHX2, C2, EMC3, LNP1, NELFE, FEM1B, MRPS34, HGSNAT, SHOX2, HAX1, XPNPEP2,
UBE4B, R3HCC1, NAP1L5, FOXF1, LIN37, YWHAB, ITGA3, CIZ1, RUVBL2, COX4I1, QKI, MACROH2A2, RBBP4, HS3ST5, STON1, MTF2, SYDE2, ZC3H4, HK1, DPY19L3, DPAGT1, ZNF81, ENTPD4, RTN1, BCL11A,
THEMIS2, ATXN1, CNR1, GIPR, CHD4, ARID4B, ADORA1, PPRC1, NUDT5, BPTF, FAM149B1, RBM25, CHAF1A, THAP12, RGS10, PBX1, SLC35B3, RNF31, CEP135, LEKR1, KCTD3, CDC123, RAP1GAP2, SHC4, CRTC1,
GYS1, CCDC97, SPRYD7, LCP2, GDAP1, MTERF4, POLR3K, VCPIP1, RBM3, DCTN4, NANOS1, E2F5, SUPT6H, DGKA, CEMIP2, TTL, CDC73, RBBP5, TTC5, CP, FAM167A, XRCC1, TIAL1, C3, GNAS,
XPO1, LHX4, CYFIP1, AP2A1, USP34, ANKLE2, JMJD4, PLPP3, PAFAH2, IL10RB, HLA-F, SDC3, EME2, NCOA7, RARA, XPR1, WHR1, SLC22A17, SAP30BP, TMBIM4, RGS16, STRBP, MEF2C, SMG8, ERC2,
PNKP, UBE2L3, TRIM46, ABR, TRAPPC4, DLX5, JARID2, PSMG1, ATG101, ZNF625-ZNF20, FBRS, RGL2, ITPR1, RGS9, RCOR1, PLEKHH2, GCLC, KIAA0319L, TMEM232, ENC1, NUS1, UPP2, KDM2A, PRR5L, NIPBL,
PLCH2, PLOD1, PHGDH, MTPN, GLDC, TENM4, RHOF, ZMYM2, CNIH4, LIN7B, PHF3, GEMIN6, LIG4, WDR12, ST3GAL1, AEBP2, DDI2, RCOR3, VGLL4, SMARCD1, VNN2, CELF2, RNF225, NFE2L1, NPAS1,
C8orf44, TRAV12-2, UBR4, MED13L, SMG1, OSBPL2, GALE, SATB1, NPM2, MYO5A, SLC35A3, PTPN4, ZBTB24, FBXO11, GOLGB1, GOSR1, SLC12A2, GRK3, PABIR2, JAK2, CNOT4, SMG9, FMC1, PDXK, RREB1,
ARID1B, SCARA3, MICAL3, SPRY2, RBFOX3, DUSP16, CDT1, SGK1, DLK2, WDFY3, USP27X, FLT1, ZNF385C, ZNF521, SNAP47, CAND1, SLC29A3, GFRA1, TXNL1, MEIS2, ITPRID2, TOP3B, INSYN2A, TFDP1, ATXN7,
SPG21, PSIP1, ECE1, ZKSCAN2, GTF2I, MFSD11, CORO1A, IPO8, PHIP, GZF1, MAML3, LMO4, CAPN12, PHF21A, AARSD1, PHF12, SAMD4A, NPM1, GABARAPL1, ST13, SKIC2, EGR3, INTS3, SHANK1, TEX9,
FAXC, SOWAHD, DNMT1, TSC22D1, FOXB1, NAV2, HKDC1, RNF182, ZNF704, MAP3K9, LDB1, PALS2, KRTCAP2, MAD1L1, CLPB, ARL6IP4, SCRIB, IRX3, PEX6, INO80, ISM1, RC3H2, ZBTB45, ASAP1, DYRK2,
SHOC2, GCNT1, SRSF2, TAOK2, LSM3, TSPAN4, ANKRD13B, WDTC1, B4GALT1, QSOX1, PROCA1, MARK1, NPDC1, PMEPA1, TAB2, SERTAD2, PLEKHG1, CALR, PLCD3, ST8SIA2, ALG5, CERS6, RND1, NR2F2, G0S2,
DLC1, TM9SF3, FZD2, MAP2K2, LTBP3, TSPYL2, TTLL3, CLDND2, TUBA1C, NRDC, SCUBE3, UBE2Q1
